GO term: establishment of bipolar cell polarity involved in cell morphogenesis
Species: Homo sapiens
Database: Gene Ontology annotations
Description: The specification and formation of bipolar intracellular organization or cell growth patterns that contribute to cell morphogenesis. Bipolar organization is the organization that is a mirror image along an axis from a plane.
Identifier: GO:0061159
Parent terms: is a establishment of bipolar cell polarity; part of cell morphogenesis
Aspect: biological process
Evidence codes: IEA electronic annotation

Genes annotated directly (1):
- PRICKLE1 (prickle planar cell polarity protein 1): involved in, IEA
